muscle cell of lateral oblique muscle 1
Drosophila melanogaster, FlyBase phenotype annotations (phenotypic class, or the anatomical structure affected)

Any muscle cell (FBbt:00005074) that is part of some lateral oblique muscle 1 (FBbt:00058301).

Identifier: FBbt:00000468
Synonyms: LO1 muscle cell
Parent terms: is a oblique muscle cell; is a larval external muscle cell; part of lateral oblique muscle 1
Child terms with annotated genes: muscle cell of A1-7 lateral oblique muscle 1 (10)

Genes whose perturbation gives this phenotype (5):
- bsd (back seat driver): bsd<1> (embryonic stage) PMID:35140224
- hoip (hoi-polloi): hoip<1> (embryonic stage) PMID:26293307
- mas (masquerade): mas<x124> PMID:7851790; mas<xs76> PMID:7851790
- polo (polo): polo<1> (embryonic stage) PMID:35140224
- tum (tumbleweed): tum<DH15> (embryonic stage) PMID:35140224

Further genes annotated to more specific terms (10):
slou, Git, Tig, Pak, Poxm, sli, org-1, robo1, ab, Pen
